Gene list: MP_PROPORTIONAL_DWARF
Species: Mus musculus
Database: MSigDB 2026.2.Mm, Mammalian Phenotype Ontology
Description: abnormally undersized with both limbs and trunk symmetrically shorter; usually due to chemical, endocrine, nutritional or nonosseous influences
Exact source: MP:0008974

Members (24):
Atf2, Atr, Cga, Chsy1, Csgalnact1, Ghr, Ghrhr, Hmga2, Igf1, Irs1, Nek1, Pappa, Pbxip1, Pou1f1, Prop1, Sh2b1, Sh3pxd2b, Shisa2, Tmem263, Tpo, Tshr, Wdr62, Xrcc5, Xrcc6
